Spindle cell, Pituitary, Spindle cell oncocytoma
Homo sapiens, CellMarker 2.0

Papers: Genetic and epigenetic characterization of posterior pituitary tumors. Acta neuropathologica 2021 (PMID 34661724)
Tissue: Pituitary
Condition: Spindle cell oncocytoma

Marker genes (1):
- NKX2-1 (NK2 homeobox 1): reported as TTF-1; review (PMID 34661724)
